Disease: urinary system disease
Species: Xenopus tropicalis
Database: Alliance of Genome Resources disease annotations
Description: A disease of anatomical entity that is located in kidney, ureter, bladder and urethra.
Identifier: DOID:18
Synonyms: ABNORMALITY OF THE URINARY SYSTEM; non-neoplastic urinary tract disease; urinary system disorder; urinary tract disease; urological disease; urological diseases
Parent terms: is a Urogenital Diseases
Child terms with annotated genes: urofacial syndrome (2); autosomal recessive cutis laxa type IC (1); urolithiasis (50); urinary tract infection (17); congenital anomalies of kidney and urinary tract syndrome with or without hearing loss, abnormal ears, or developmental delay (2); ureteral disease (88); bladder disease (279); urinary system cancer (393); urinary tract obstruction (90); kidney disease (1274); urinary system benign neoplasm (3); urethral disease (24); Urination Disorders (231)
Further genes annotated only to more specific terms: 1371
Evidence codes: IEA electronic annotation

Associated genes (24):
- c3 (complement C3): marker via orthology, IEA based on C3 (Hsa)
- esr2 (estrogen receptor 2): implicated via orthology, IEA based on Esr2 (Rno)
- col4a5 (collagen, type IV, alpha 5): implicated via orthology, IEA based on Col4a5 (Rno)
- bmp4 (bone morphogenetic protein 4): implicated via orthology, IEA based on Bmp4 (Mmu)
- adra1a (adrenoceptor alpha 1A): implicated via orthology, IEA based on Adra1a (Rno)
- ugt1a1 (UDP glucuronosyltransferase 1 family, polypeptide A1): implicated via orthology, IEA based on Ugt1a1 (Rno)
- LOC100491968 (complement C3): marker via orthology, IEA based on C3 (Hsa)
- LOC116406461 (UDP-glucuronosyltransferase 1-1-like): implicated via orthology, IEA based on Ugt1a1 (Rno)
- LOC108646250 (complement C3): marker via orthology, IEA based on C3 (Hsa)
- LOC100497762 (complement C3): marker via orthology, IEA based on C3 (Hsa)
- vim (vimentin): implicated via orthology, IEA based on Vim (Rno)
- fos (FBJ murine osteosarcoma viral oncogene homolog): implicated via orthology, IEA based on Fos (Rno)
- aqp2 (aquaporin 2): implicated via orthology, IEA based on Aqp2 (Rno)
- LOC100497914 (complement C3): marker via orthology, IEA based on C3 (Hsa)
- LOC100492134 (complement C3): marker via orthology, IEA based on C3 (Hsa)
- mapk1 (mitogen-activated protein kinase 1): marker via orthology, IEA based on Mapk1 (Rno)
- mbp (myelin basic protein): marker via orthology, IEA based on MBP (Hsa)
- htr2a (5-hydroxytryptamine (serotonin) receptor 2A, G protein-coupled): implicated via orthology, IEA based on HTR2A (Hsa), Htr2a (Rno)
- esr1 (estrogen receptor 1): implicated via orthology, IEA based on Esr1 (Rno)
- lzts2 (leucine zipper, putative tumor suppressor 2): implicated via orthology, IEA based on Lzts2 (Mmu)
- aqp2l (aquaporin-2): implicated via orthology, IEA based on Aqp2 (Rno)
- LOC101734099 (complement C3): marker via orthology, IEA based on C3 (Hsa)
- avp (arginine vasopressin): implicated via orthology, IEA based on Avp (Rno)
- LOC100492966 (A.superbus venom factor 1): marker via orthology, IEA based on C3 (Hsa)
